GO term: spermidine transmembrane transporter activity
Species: Aspergillus nidulans FGSC A4
Database: Gene Ontology annotations
Description: Enables the transfer of spermidine, N-(3-aminopropyl)-1,4-diaminobutane, from one side of a membrane to the other.
Identifier: GO:0015606
Parent terms: is a polyamine transmembrane transporter activity
Aspect: molecular function
Evidence codes: IBA biological aspect of ancestor; IEA electronic annotation

Genes annotated directly (4):
- ANIA_02598 (sodium:solute symporter family protein): enables, IEA
- ANIA_07373 (sodium:solute symporter family protein): enables, IEA
- ANIA_00418 (urea transporter ureA): enables, IBA; IEA
- ANIA_08993 (uncharacterized protein): enables, IBA
